Set: Trigger thumb
Species: Homo sapiens
Database: Enrichr library Rare Diseases AutoRIF ARCHS4 Predictions
Set type: genes associated with a disease
Resource: https://amp.pharm.mssm.edu/geneshot/

Genes (200):
A1CF, A2M, ABCB11, ABCB4, ABCG8, ACADVL, ACOX2, ACSM5, ADH1A, ADH1B, ADH4, ADH6, AFM, AGT, AGXT, AGXT2, AKR1C4, ALB, ALDH4A1, AMBP, ANG, ANGPTL3, AOX1, APCS, APOA5,
APOC1, APOC2, APOC4-APOC2, APOF, APOH, ARG1, ARHGEF11, ASGR2, ATRN, BAAT, BHMT2, BOK, C1R, C1RL, C1S, C2, C3, C3P1, C4A, C4B, C4BPA, C5, C6, C8A, C8B,
C9, CERS2, CES1, CFB, CFH, CFHR2, CFHR3, CFHR4, CFHR5, CFI, CNOT12, CP, CPB2, CYP2C8, CYP2C9, CYP2D6, CYP2E1, CYP4A11, DPYS, EHHADH, EPAS1, EPHX1, F11, F13B, F2,
F5, F7, F9, FCN2, FGA, FGB, FGG, FGL1, FMO3, FMO5, FTCD, FURIN, GAA, GANAB, GC, GJB1, GLUD1, GRINA, GYS2, H6PD, HAO1, HAO2, HDLBP, HGD, HGFAC,
HP, HPD, HPN, HPR, HPX, HSD17B6, IGF2R, INHBC, ITIH1, ITIH2, ITIH3, ITIH4, KHNYN, KNG1, LAMB2, LAMP1, LRP1, MAN1A1, MAT1A, MBL2, MINK1, MOGS, MST1, MST1P2, MTND4P20,
NAGLU, NDST1, NFE2L1, NID1, NOMO1, NOMO2, NUCB1, OAF, ORM1, ORM2, P4HB, PAH, PC, PLEKHM2, PLG, PLXNB2, PON1, POR, PROC, PRODH2, PXDC1, RBP4, RP4-608O15.3, RP5-966M1.6, RRBP1,
RUSF1, RXRA, SAA4, SDF4, SEC16B, SEC61A1, SERPINA1, SERPINA11, SERPINA4, SERPINA7, SERPINC1, SERPIND1, SERPINF1, SERPINF2, SERPING1, SH3PXD2A, SLC12A4, SLC22A1, SLC22A7, SLC25A47, SLC2A2, SLC38A10, SLC38A3, SLC39A14, SLC39A7,
SLC4A2, SLCO1B1, SNX33, STEAP3, SURF4, TAOK2, TBC1D2B, TDO2, TGFBR2, TGOLN2, TLN1, TMBIM1, TMEM127, TMEM63B, TMPRSS6, TNS2, TNS3, UGT1A4, UGT2B10, UGT2B4, UGT2B7, UROC1, VTN, ZDHHC5, ZSWIM8
